GO term: regulation of metal ion transport
Species: Mus musculus
Database: Gene Ontology annotations
Description: Any process that modulates the frequency, rate, or extent of metal ion transport. Metal ion transport is the directed movement of metal ions, any metal ion with an electric charge, into, out of or within a cell, or between cells, by means of some agent such as a transporter or pore.
Identifier: GO:0010959
Parent terms: is a regulation of monoatomic ion transport
Regulates: regulates metal ion transport
Child terms with annotated genes: regulation of sodium ion transport (85); regulation of iron ion transport (13); regulation of potassium ion transport (97); regulation of calcium ion transport (283); regulation of zinc ion transport (3); regulation of copper ion transmembrane transport (1)
Aspect: biological process
Further genes annotated only to more specific terms: 425
Evidence codes: IEA electronic annotation

Genes annotated directly: involved in, IEA (4):
Cacna1d, Akap6, Wnk4, Tgfb1
